Gene set: Tgif Disruption Of Shh Signaling WP3674
Species: Homo sapiens
Database: Enrichr library WikiPathways 2024 Human
Set type: genes taking part in a curated pathway
Resource: https://www.wikipathways.org/

Genes (9):
- FGF8 (fibroblast growth factor 8)
- FOXG1 (forkhead box G1)
- GLI3 (GLI family zinc finger 3)
- NKX2-1 (NK2 homeobox 1)
- NODAL (nodal growth differentiation factor)
- SHH (sonic hedgehog signaling molecule)
- SMAD2 (SMAD family member 2)
- TGIF1 (TGFB induced factor homeobox 1)
- TGIF2 (TGFB induced factor homeobox 2)
